Organism: Saccharomyces cerevisiae
Source: YeastEnrichr library GO Cellular Component 2018
Set type: genes annotated to a Gene Ontology cellular component

Genes (75):
ADY3, AME1, ARP1, BCP1, BFA1, BIK1, BIM1, BUB2, BUD6, CDC14, CDC15, CDC28, CDC31, CIK1, CLB1, CLB2, CLB3, CLB4, CLB5, CLB6, CLN1, CLN2, CLN3, CNM67, CRM1,
CSA1, DBF2, DBF20, DYN1, ESP1, FIN1, GLC7, HRR25, JNM1, KAR3, KAR9, KIN4, KIP1, KRE28, LDB18, MLP1, MLP2, MOB1, MPC54, MPS1, MPS2, MPS3, NBP1, NDC1, NIP100,
NKP2, NUD1, NUF2, NUP2, PRM3, RTS1, SGO1, SLD7, SPC105, SPC29, SPC97, SPC98, SPO21, SPO74, STU1, STU2, TEM1, TPD3, TUB1, TUB2, TUB3, TUB4, VIK1, YRB1, YRB2

Gene set: microtubule organizing center (GO:0005815)
